Organism: Homo sapiens
Source: Harmonizome dataset Reactome Pathways 2024
Set type: pathway
Association: protein-pathway associations from curated pathways
Measurement: association by literature curation

Genes (9):
- IL9 (interleukin 9)
- STAT5A (signal transducer and activator of transcription 5A)
- JAK3 (Janus kinase 3)
- STAT3 (signal transducer and activator of transcription 3)
- IL2RG (interleukin 2 receptor subunit gamma)
- IL9R (interleukin 9 receptor)
- STAT5B (signal transducer and activator of transcription 5B)
- JAK1 (Janus kinase 1)
- STAT1 (signal transducer and activator of transcription 1)

Gene set: Interleukin-9 signaling
Link: https://reactome.org/PathwayBrowser/#/R-HSA-8985947
